Organism: Danio rerio
Source: Alliance of Genome Resources disease annotations
Evidence codes: IEA electronic annotation

Associated genes (1):
- pex5 (peroxisomal biogenesis factor 5): implicated via orthology, IEA based on PEX5 (Hsa)

Disease: peroxisome biogenesis disorder 2B
A peroxisomal biogenesis disorder that has material basis in homozygous mutation in the PEX5 gene on chromosome 12p13.3.
Identifier: DOID:0080622
Synonyms: PBD2B
Parent terms: is a autosomal recessive disease; is a peroxisomal biogenesis disorder; is a adrenoleukodystrophy
